# type 1 diabetes mellitus 2

Organism: Saccharomyces cerevisiae S288C
Source: Alliance of Genome Resources disease annotations
Evidence codes: IEA electronic annotation

A type 1 diabetes mellitus that has material basis in autosomal dominant inheritance of mutation of the INS gene on chromosome 11p15.5.

Associated genes (2):
- HXK2 (hexokinase 2): implicated via orthology, IEA based on Hk2 (Mmu)
- HXK1 (hexokinase 1): implicated via orthology, IEA based on Hk2 (Mmu)

Identifier: DOID:0110741
Synonyms: IDDM2; insulin-dependent diabetes mellitus 2; T1D2
Parent terms: is a autosomal dominant disease; is a inherited metabolic disorder; is a type 1 diabetes mellitus
